Organism: Mus musculus
Source: Alliance of Genome Resources curated wild-type expression
Aspect: anatomical structure

Genes expressed here (2):
- Rara (retinoic acid receptor, alpha): (TS21, RNA in situ) PMID:10842077
- Sox9 (SRY (sex determining region Y)-box 9): (TS21, RNA in situ) PMID:20034107

Structure: hindlimb digit 4 metatarsus pre-cartilage condensation
Identifier: EMAPA:17731
Parent terms: is a metatarsus pre-cartilage condensation; part of hindlimb digit 4 mesenchyme
